GOCC_TRANSFORMING_GROWTH_FACTOR_BETA_COMPLEX
Homo sapiens, MSigDB 2026.2.Hs, GO cellular component

transforming growth factor beta complex

Exact source: GO:0099126

Members (7):
- LTBP1 (latent transforming growth factor beta binding protein 1)
- LTBP2 (latent transforming growth factor beta binding protein 2)
- LTBP3 (latent transforming growth factor beta binding protein 3)
- LTBP4 (latent transforming growth factor beta binding protein 4)
- TGFB1 (transforming growth factor beta 1)
- TGFB2 (transforming growth factor beta 2)
- TGFB3 (transforming growth factor beta 3)
